PFOCR Pathways 2023
Organism: Homo sapiens
Source: Enrichr
Each entry lists genes read from a pathway figure of a published paper.

LATS2, LATS1, TAFAZZIN, MST1, SAV1 (PMC4980330 F1)
LATS2, LATS1, TAFAZZIN, AMOTL1, HMGCR, LPA (PMC4980330 F2)
NFAT5, STAT3, FAS, STAT4, CD28 (PMC4980531 F2)
ESRRB, GSK3B, SOX2, APC, CCND1, CTNNB1, NANOG, TCF3 (PMC4980649 F1)
EGF, FGF15, IRS1, IRS2, STAT3, HGF, FGF19, GAB1 (PMC4980741 F2)
TLR2, TLR1, MYD88, IL6, LPP, TLR6 (PMC4981669 F4)
RIPK2, RAC1, TAB2, TAB1, CDC42 (PMC4981676 F1)
EGF, APAF1, BAX, MTOR, MDM2 (PMC4981742 F1)
WEE1, NAT2, PPA2, CDC26, TPK1, PPA1, NAT1, RICTOR (PMC7013402 F2)
SFRP4, PORCN, LRP6, LRP5, DKK1 (PMC4982242 F2)
SMAD3, SMAD2, PTH, SMAD5, BMP2, SMAD1, MSC, RUNX2 (PMC4983472 F5)
MAVS, TBK1, IRF3, TRIM25, TRAF3, IRF7 (PMC4983539 F1)
PINK1, OPA1, MFN2, ATG7, ATG5 (PMC4984448 F2)
BCL9, GSK3B, APC, LRP6, LRP5 (PMC4984662 F8)
SMAD3, SMAD2, SMAD4, SMURF2, TAB1, SMAD7 (PMC4985055 F1)
IL33, MYD88, IRAK2, IRAK3, TRAF6, IRAK4 (PMC4985245 F1)
SMAD4, PTEN, KRAS, SMAD7, MTOR, TGFBR1, EGFR, TGFBR2 (PMC4985526 F1)
RRM2, RRM1, GOLM2, MKNK2, BIN1, SRSF1, MYC (PMC4986885 F3)
UVRAG, ATG3, GABARAP, ABCA1, RAC1, ATG7, ATG5, ATG12 (PMC4987729 F2)
ATG3, ATG10, ATG7, MTOR, ATG5, ATG13, ATG12 (PMC4988275 F1)
TLR2, MYD88, NLRP3, TLR9, TLR4 (PMC4988306 F2)
SULT2A1, SULT2A6, SULT2A5, SULT2A4, BAAT (PMC4894499 F3)
GSK3B, IRS1, IRS2, IGF1, GRB2, MTOR, IGF1R (PMC6442574 F1)
TF, CASP9, TRF, MAK, KRAS, EIF4E, MTOR (PMC7586431 F5)
TF, TRF, F12, PLG, PF4, TFPI (PMC1124928 F4)
BRAP, APC, MGMT, HP, BRAF, KRAS (PMC4990292 F1)
APC, WNT3A, WNT5A, LRP6, LRP5, ROR2, WNT1, ARF6 (PMC4991353 F2)
SFRP5, IL6, STAT3, WNT5A, IL6R, ROR2 (PMC4991449 F8)
CREBBP, SMAD4, INHBA, ATM, PRKDC (PMC4991494 F6)
CA3, BCR, CAV2, TNC, PIR (PMC4991739 F5)
CXCL12, CXCL13, TRAF3, TRAF2, RELB (PMC4992436 F2)
CYLD, NLRP12, TRAF6, BCL10, TRAF3, TRAF2, RELB (PMC4992436 F3)
SMO, MYC, BCL2, PTCH1, FOXM1 (PMC4992754 F1)
BMPR2, IL6, SMAD4, TMPRSS6, STAT3, HFE, HAMP, BMP6 (PMC4993159 F1)
BMPR2, IL6, SMAD4, STAT3, HAMP, BMP6 (PMC4993159 F2)
SRC, CAT, TAFAZZIN, ILK, LIMD1, AMOT (PMC4993636 F4)
SRC, SYK, ABI1, VAV2, EPS8, SOS1 (PMC4993794 F1)
BCR, CD40, IL21, XBP1, BCL6, PAX5, JAK3, JAK1 (PMC4994014 F1)
IL21, STAT1, STAT3, JAK3, JAK1 (PMC4994014 F5)
MLST8, IGF1, RICTOR, DEPTOR, MTOR, IGF1R (PMC6030854 F1)
